Organism: Mus musculus
Source: MSigDB 2026.2.Mm, Mammalian Phenotype Ontology

Members (7):
- Zyx (zyxin)
- Map3k1 (mitogen-activated protein kinase kinase kinase 1)
- S1pr1 (sphingosine-1-phosphate receptor 1)
- Wdpcp (WD repeat containing planar cell polarity effector)
- Arpc3 (actin related protein 2/3 complex, subunit 3)
- Mtss1 (MTSS I-BAR domain containing 1)
- Cyld (CYLD lysine 63 deubiquitinase)

Gene set: MP_IMPAIRED_FIBROBLAST_CELL_MIGRATION
failure of cell migration that is accomplished by extension and retraction of a fibroblast pseudopodium
Exact source: MP:0011707
